Organism: Drosophila melanogaster
Source: FlyBase gene groups

Members (4):
BaraC BaraA1 BaraB BaraA2

Gene group: Baramicins (BARA)
Identifier: FBgg0001785
